Organism: Homo sapiens
Source: DisGeNET, all sources
Class: Disease or Syndrome

Score below 0.1, mostly text-mined (14):
ABO, UGT1A1, TNF, CD38, G6PD, CCL2, SLC6A3, SLCO1B1, UGT1A10, UGT1A8, UGT1A7, UGT1A6, UGT1A4, RN7SL263P

Disease: ABO incompatibility
UMLS: C0860218
